# PMC6683136-41598 2019 47363 MOESM5 ESM.xlsx-GENE SET-Negative Correlation Of ZEB1 And Other Genes ZEB1

Organism: Homo sapiens
Source: Enrichr library Rummagene transcription factors
Set type: gene sets mined from supplementary tables of open-access papers
Resource: https://rummagene.com/

Genes (240):
PRICKLE3, PTPN23, TXNL4A, NDUFAF3, LAGE3, IPO13, ANKRD39, PQBP1, MITF, RETREG2, POLR2E, PARS2, ATP5MC1, SPSB1, SIRPA, TKT, MLPH, SLC45A2, ADCK1, DUS1L, ATP5MC2, TACO1, ALDOA, PEX14, UQCC5,
CNPPD1, PRMT7, CINP, RBM42, ZNF703, SWSAP1, CCDC51, NAPA, SACK1H, CUTA, SLC3A2, ELOB, CD81, SLC25A39, NDUFB4, WIPI1, VEGFB, AMDHD2, COX6B1, MLANA, BBC3, AURKAIP1, ORAI3, RABGGTA, NDUFB10,
G6PC3, UCK1, NDUFB7, OCEL1, CLUH, VPS18, NDUFA3, TRAPPC6A, CSTB, WDR81, MCRIP2, RUNX3, FTH1, CHCHD6, PLEKHG3, VAC14, MFSD12, ABCD1, IDH3G, PPT2, CD63, TTYH2, SMPD2, HAGHL, BLVRB,
H2AZ1, KCNAB2, AGPAT2, TPRN, COX6A1, ACADS, TPRA1, TMEM53, NUDT14, ERI3, TRAPPC2L, SSNA1, MRPS12, KIAA0930, CIAO3, GLMP, SMIM29, TYR, CABLES1, AKR7A2, PNKD, PEBP1, COMMD4, RITA1, RETSAT,
FN3K, TFAP2A, MIEN1, RAB32, MBP, IRF4, MAP3K11, TSPAN4, BLOC1S3, TIMM50, POLR2L, SNCA, NAA11, COX5B, ORMDL2, MRPL37, TMEM201, PPP1R37, QPRT, PAK4, HMG20B, SLC6A8, RABIF, SUV39H1, NCKAP5L,
MGST3, SPR, PIR, HS1BP3, HOMEZ, MECR, AKR7L, TSPAN10, GMPR, CYB5R1, CYP27A1, HECTD3, HIGD2B, PCYT2, MAD1L1, MICAL1, PEX10, ATP5ME, PIK3CD, ITPKB, UQCRC1, ATP6V1F, CTDP1, ATP6V0B, COX5A,
DERA, CHMP6, TYSND1, TMEM147, ADGRG1, ASPSCR1, AK2, AKR7A3, HSPB1, NAXE, GIPC1, RABL6, HIGD2A, SLC7A5, CISD3, UNC45A, MYO1D, PRXL2B, RANBP10, ZNF672, GPATCH3, ABHD14B, PMEL, ATG4D, MRPS34,
CBX4, ALKBH7, SLC66A1, LAMTOR4, HACL2, LZTS1, KAZN, ARSG, GPR143, TSR3, LRRC45, VAT1, ALG3, RASSF3, CDH3, NDUFS7, GYPC, NDUFB11, FGD1, DDX28, MRPL2, USF2, ATP6V0C, TRIM63, RENBP,
MRPL12, BCAP31, CLCN7, NDUFA8, CC2D1B, RPP25, NMRAL1, TMEM219, SLC25A23, DIPK1B, ATP6V0A1, ATP6V0D1, AIFM1, TBC1D16, FLYWCH1, CLN6, UQCR10, QPCTL, COMTD1, PEPD, ITPK1, MGRN1, ATP6AP1, ATG2A, GALK1,
HMOX2, TEX264, ATP6V1B2, BAIAP2, ANKRD9, TNFRSF14, FAH, SEMA6A, SLC61A1, MRPL24, PSEN2, BRI3, CPTP, CDK2, PPM1H

Study: PMC6683136
